Kinase: STK32C (serine/threonine kinase 32C)
Species: Homo sapiens
Database: KEA3, mentha library
Content: binding partners from mentha

Interacting proteins (8):
- FDFT1 (farnesyl-diphosphate farnesyltransferase 1)
- HGS (hepatocyte growth factor-regulated tyrosine kinase substrate)
- MCM5 (minichromosome maintenance complex component 5)
- CDC37 (cell division cycle 37, HSP90 cochaperone)
- GRB2 (growth factor receptor bound protein 2)
- HSP90AA1 (heat shock protein 90 alpha family class A member 1)
- RPRM (reprimo, TP53 dependent G2 arrest mediator homolog)
- HSP90AB1 (heat shock protein 90 alpha family class B member 1)
